RIN2 syndrome
Homo sapiens, GenCC gene-disease validity submissions

Identifier: MONDO:0013115

Genes (1):
- RIN2 (Ras and Rab interactor 2): definitive (autosomal recessive, ClinGen) PMID:19631308 PMID:20424861; strong (autosomal recessive, Genomics England PanelApp); strong (autosomal recessive, Labcorp Genetics (formerly Invitae)) PMID:19631308 PMID:20424861; supportive (autosomal recessive, Orphanet) PMID:19631308 PMID:24449201; 2 more
